eye blink reflex
Mus musculus, Gene Ontology annotations

The reflex process in which a mechanical stimulus applied to the eye elicits a response of the eyelid closing.

Identifier: GO:0060082
Synonyms: nictitating membrane reflex
Parent terms: is a reflex
Aspect: biological process
Evidence codes: IEA electronic annotation; IMP mutant phenotype

Genes annotated directly (2):
- Cacng2 (calcium channel, voltage-dependent, gamma subunit 2): involved in, IEA
- Kcnma1 (potassium large conductance calcium-activated channel, subfamily M, alpha member 1): acts upstream of or within, IMP PMID:15194823
